# Nicotine pharmacodynamics pathway

Organism: Homo sapiens
Source: PANTHER Pathway, Enrichment Map gene sets

Genes (26):
ADCY2, CACNA1C, CACNA1G, CHRNA3, CHRNA4, CHRNA5, CHRNA6, CHRNB2, CHRNB3, CHRNB4, CLIC6, DRD2, DRD4, EPB41, EPB41L1, EPB41L2, FLNA, GNAI1, GNB1, GNG2, KCNK3, KCNK9, PPP1CA, PPP1R1B, PRKACA,
SLC18A2

Identifier: P06587
